regeneration
Rattus norvegicus, Gene Ontology annotations

The regrowth of a lost or destroyed body part, such as an organ or tissue. This process may occur via renewal, repair, and/or growth alone (i.e. increase in size or mass).

Identifier: GO:0031099
Parent terms: is a anatomical structure development
Child terms with annotated genes: animal organ regeneration (169); neuron projection regeneration (47); tissue regeneration (105)
Aspect: biological process
Further genes annotated only to more specific terms: 303
Evidence codes: IDA direct assay; IEA electronic annotation; IEP expression pattern; ISO sequence orthology

Genes annotated directly (6):
- Nfib (nuclear factor I/B): acts upstream of or within, ISO
- Jag1 (jagged canonical Notch ligand 1): involved in, IEA
- Svep1 (sushi, von Willebrand factor type A, EGF and pentraxin domain containing 1): involved in, IEA
- Bdnf (brain-derived neurotrophic factor): involved in, IDA PMID:24388817
- Elavl4 (ELAV like RNA binding protein 4): involved in, IEP PMID:12957493
- Nfix (nuclear factor I X): acts upstream of or within, ISO
